# presumptive tarsal segment 4

Organism: Drosophila melanogaster
Source: FlyBase phenotype annotations (phenotypic class, or the anatomical structure affected)

Region of the ventral thoracic disc that will develop into the fourth tarsal segment.

Genes whose perturbation gives this phenotype (1):
- Sp1 (Sp1): Sp1<HR> (prepupal stage) PMID:27578786

Identifier: FBbt:00046018
Parent terms: is a anlage; part of leg disc
